# erbin

Organism: Homo sapiens
Source: Harmonizome dataset GeneRIF Biological Term Annotations
Set type: biological term
Association: gene-biological term associations from literature-supported statements describing functions of genes
Measurement: association by literature curation

Genes (17):
RAF1, SMAD2, SEMA4C, TGFB1, ERBIN, ZFYVE9, TJP1, ERBB2, PKP4, AKT1, NFKB1, CTNNB1, DSG1, NOD2, SMAD3, MYB, SHOC2
